Organism: Homo sapiens
Source: GenCC gene-disease validity submissions

Genes (1):
- NOD2 (nucleotide binding oligomerization domain containing 2): limited (unknown, Labcorp Genetics (formerly Invitae)) PMID:11875755 PMID:12210321

Disease: inflammatory bowel disease 1
Identifier: MONDO:0009960
